Structure: inner cell mass (part 2 of 2)
Species: Mus musculus
Database: Alliance of Genome Resources curated wild-type expression
Identifier: EMAPA:16041
Parent terms: is a embryo; part of blastocyst
Aspect: anatomical structure

Genes expressed here, continued:
- Notch3: (TS05, RNA in situ) PMID:16325481
- Npas2: (TS05, RT-PCR) PMID:20412781
- Npat (nuclear protein in the AT region): (TS05, immunohistochemistry) PMID:27609454
- Npm1: (TS05, immunohistochemistry) PMID:23172912
- Nr0b1 (nuclear receptor subfamily 0, group B, member 1): (TS05, RT-PCR) PMID:20412781; (TS05, immunohistochemistry) PMID:14678822
- Nr1d1: (TS05, RT-PCR) PMID:20412781
- Nr1d2: (TS05, RT-PCR) PMID:20412781
- Nr2c1: (TS05, RT-PCR) PMID:20412781
- Nr3c1: (TS05, RT-PCR) PMID:20412781
- Nr5a1: (TS05, immunohistochemistry) PMID:14678822
- Nr5a2: (TS05, RNA in situ) PMID:16325481; (TS05, RT-PCR) PMID:20412781; 1 more
- Nr6a1: (TS05, RT-PCR) PMID:20412781; (TS05, RNA in situ) PMID:16325481
- Nufip1: (TS05, RT-PCR) PMID:20412781; (TS05, RNA in situ) PMID:16325481
- Nup42: (TS05, RT-PCR) PMID:20412781
- Nup85: (TS04, knock-in reporter) PMID:26142281
- Nusap1: (TS05, immunohistochemistry) PMID:20807801
- Obox1: (TS05, RT-PCR) PMID:20412781
- Obox3: (TS05, RT-PCR) PMID:20412781
- Odc1: (TS04, immunohistochemistry) PMID:11533243
- Odf2: (TS05, immunohistochemistry) PMID:22851319
- Otx2: (TS04, RT-PCR) PMID:11412024; (TS04, immunohistochemistry) PMID:27292645; 4 more
- Ovol2: (TS04, knock-in reporter) PMID:16423343; (TS05, RT-PCR) PMID:20412781
- Paf1: (TS05, RT-PCR) PMID:20412781
- Pafah1b1: (TS05, immunohistochemistry) PMID:12950100
- Pak1: (TS05, RT-PCR) PMID:17287250; (TS04, RT-PCR) PMID:17287250
- Pals1: (TS04, immunohistochemistry) PMID:29155075
- Parp12 (poly (ADP-ribose) polymerase family, member 12): (TS05, RT-PCR) PMID:20412781
- Patj: (TS04, immunohistochemistry) PMID:29155075
- Patz1: (TS05, RT-PCR) PMID:20412781; (TS05, RNA in situ) PMID:16325481
- Pbrm1: (TS05, RT-PCR) PMID:20412781
- Pbx2: (TS05, RT-PCR) PMID:20412781
- Pcnt: (TS05, immunohistochemistry) PMID:22851319; (TS04, immunohistochemistry) PMID:22851319
- Pcsk1: (TS05, immunohistochemistry) PMID:16163737
- Pcsk1n: (TS05, immunohistochemistry) PMID:16163737
- Pdcd11: (TS04, knock-in reporter) PMID:26142281
- Pdcd4: (TS04, northern) PMID:9771644
- Pdgfa (platelet derived growth factor, alpha): (TS04, RNA in situ) PMID:1292572
- Pdgfra (platelet derived growth factor receptor, alpha polypeptide): (TS04, knock-in reporter) PMID:30026121; (TS05, immunohistochemistry) PMID:18725515; 1 more
- Pdlim1: (TS05, RT-PCR) PMID:20412781
- Pds5b: (TS05, RT-PCR) PMID:20412781
- Peg3: (TS05, RT-PCR) PMID:17287250; (TS05, RT-PCR) PMID:20412781; 1 more
- Pfn1 (profilin 1): (TS04, knock-in reporter) PMID:17049405
- Phc1: (TS05, RT-PCR) PMID:20412781
- Phf1: (TS05, RT-PCR) PMID:20412781
- Phf10: (TS05, RT-PCR) PMID:20412781
- Phf13: (TS05, RT-PCR) PMID:20412781
- Phf14: (TS05, RT-PCR) PMID:20412781
- Phf19: (TS05, RT-PCR) PMID:20412781
- Phf2: (TS05, RT-PCR) PMID:20412781
- Phf20: (TS05, RT-PCR) PMID:20412781
- Phf20l1: (TS05, RT-PCR) PMID:20412781
- Phf21a: (TS05, RT-PCR) PMID:20412781
- Phf23: (TS05, RT-PCR) PMID:20412781
- Phf8: (TS05, RT-PCR) PMID:20412781
- Phtf1: (TS05, RT-PCR) PMID:20412781
- Pias1: (TS05, RT-PCR) PMID:20412781
- Pias2: (TS05, RT-PCR) PMID:20412781; (TS05, RNA in situ) PMID:16325481
- Pias3: (TS05, RT-PCR) PMID:20412781
- Pias4: (TS05, RT-PCR) PMID:20412781
- Pknox1: (TS05, RT-PCR) PMID:20412781
- Pla2g4c (phospholipase A2, group IVC (cytosolic, calcium-independent)): (TS05, immunohistochemistry) PMID:15950603
- Platr4: (TS04, RNA in situ) PMID:36347239
- Plcg1: (TS05, RT-PCR) PMID:20412781
- Plekhg3: (TS04, knock-in reporter) PMID:26142281
- Plxna1: (TS05, RT-PCR) PMID:20412781
- Pml: (TS05, RT-PCR) PMID:20412781
- Pms1: (TS05, RT-PCR) PMID:20412781
- Pogz: (TS05, RT-PCR) PMID:20412781
- Pold2: (TS04, immunohistochemistry) PMID:36528861
- Pole3: (TS05, RT-PCR) PMID:20412781
- Pole4: (TS05, RT-PCR) PMID:20412781
- Polr1h: (TS05, RT-PCR) PMID:20412781
- Polr2i: (TS05, RNA in situ) PMID:16325481
- Polr3k: (TS05, RT-PCR) PMID:20412781
- Pou2f1: (TS05, RT-PCR) PMID:20412781
- Pou2f3: (TS05, RT-PCR) PMID:20412781
- Pou3f1: (TS05, RT-PCR) PMID:20412781
- Pou5f1 (POU domain, class 5, transcription factor 1): (TS04, immunohistochemistry) PMID:32681107; (TS04, immunohistochemistry) PMID:17913785; 56 more
- Ppara: (TS05, RT-PCR) PMID:20412781
- Ppard: (TS05, RT-PCR) PMID:20412781
- Ppm1b: (TS05, immunohistochemistry) PMID:17499977
- Ppp1r10: (TS05, RT-PCR) PMID:20412781
- Ppp1r15b: (TS04, RNA in situ) PMID:18500982
- Ppp2r2c: (TS05, RT-PCR) PMID:17287250; (TS04, RT-PCR) PMID:17287250
- Pramel4: (TS04, RT-PCR) PMID:17287250
- Pramel5: (TS04, RT-PCR) PMID:17287250
- Pramel6: (TS05, RT-PCR) PMID:17287250; (TS04, RT-PCR) PMID:17287250
- Pramel7: (TS04, RT-PCR) PMID:17287250; (TS04, RNA in situ) PMID:18500982; 1 more
- Prdm1: (TS05, RT-PCR) PMID:20412781
- Prdm4: (TS05, RT-PCR) PMID:20412781
- Prkcz: (TS04, immunohistochemistry) PMID:34588579
- Prmt5: (TS04, immunohistochemistry) PMID:21159818
- Prr14: (TS05, RT-PCR) PMID:20412781
- Prr3: (TS05, RT-PCR) PMID:20412781
- Prss28: (TS04, RNA in situ) PMID:11425330
- Psap (prosaposin): (TS04, RT-PCR) PMID:30026265
- Ptpmt1: (TS05, immunohistochemistry) PMID:21986498
- Rab13: (TS04, RT-PCR) PMID:11025210
- Rac1: (TS05, immunohistochemistry) PMID:14516655
- Racgap1: (TS04, knock-in reporter) PMID:11287179
- Raf1: (TS04, immunohistochemistry) PMID:15305288; (TS05, immunohistochemistry) PMID:15305288
- Rag1: (TS04, RNA in situ) PMID:8934654
- Rai14 (retinoic acid induced 14): (TS05, RNA in situ) PMID:16325481
- Rara (retinoic acid receptor, alpha): (TS05, RT-PCR) PMID:20412781
- Rbak (RB-associated KRAB zinc finger): (TS05, RT-PCR) PMID:20412781
- Rbbp4: (TS04, immunohistochemistry) PMID:32285100
- Rbm10: (TS05, RT-PCR) PMID:20412781
- Rbm26: (TS05, RT-PCR) PMID:20412781
- Rcor2: (TS05, RT-PCR) PMID:20412781
- Rec114: (TS04, RT-PCR) PMID:17287250; (TS05, RT-PCR) PMID:17287250
- Rela: (TS05, RT-PCR) PMID:20412781
- Rest: (TS05, RT-PCR) PMID:20412781
- Rfx1: (TS05, RT-PCR) PMID:20412781
- Rfx2: (TS05, RNA in situ) PMID:16325481; (TS05, RT-PCR) PMID:20412781
- Rfx3: (TS05, RT-PCR) PMID:20412781
- Rgmb: (TS04, immunohistochemistry) PMID:15671031
- Rhobtb3: (TS05, RT-PCR) PMID:20412781
- Rhox5: (TS05, RT-PCR) PMID:20412781; (TS05, immunohistochemistry) PMID:7958444
- Rian: (TS04, RNA in situ) PMID:26005002
- Rif1: (TS05, RT-PCR) PMID:20412781
- Rnf114: (TS05, RT-PCR) PMID:20412781
- Rnf138: (TS05, RNA in situ) PMID:16325481
- Rogdi: (TS05, RT-PCR) PMID:20412781
- Rprd2: (TS04, knock-in reporter) PMID:26142281
- Rps6: (TS05, immunohistochemistry) PMID:39332412
- Rps6ka1: (TS05, immunohistochemistry) PMID:15305288
- Rps6ka2: (TS05, immunohistochemistry) PMID:15305288
- Rps6ka3: (TS05, immunohistochemistry) PMID:15305288
- Rtcb: (TS04, immunohistochemistry) PMID:20510672
- Runx1t1: (TS05, RNA in situ) PMID:16325481
- Rxra: (TS05, RT-PCR) PMID:20412781
- Rxrb (retinoid X receptor beta): (TS05, RT-PCR) PMID:20412781
- Sall1: (TS05, RT-PCR) PMID:20412781
- Sall4: (TS05, RT-PCR) PMID:20412781; (TS05, RNA in situ) PMID:16325481; 2 more
- Sarnp: (TS04, knock-in reporter) PMID:26142281; (TS05, RT-PCR) PMID:20412781
- Sart1: (TS05, RT-PCR) PMID:20412781
- Sart3: (TS05, immunohistochemistry) PMID:28436127
- Satb1: (TS05, RT-PCR) PMID:20412781
- Satb2: (TS05, RT-PCR) PMID:20412781
- Scaper: (TS05, RT-PCR) PMID:20412781
- Scpep1: (TS04, RT-PCR) PMID:30026265
- Sema6a: (TS04, RT-PCR) PMID:30026265; (TS04, immunohistochemistry) PMID:30026265
- Senp2: (TS04, knock-in reporter) PMID:26142281
- Sertad2: (TS05, RT-PCR) PMID:20412781
- Setd1a: (TS04, immunohistochemistry) PMID:26785054; (TS04, immunohistochemistry) PMID:24550110
- Setd1b: (TS04, immunohistochemistry) PMID:24550110
- Setd2: (TS04, immunohistochemistry) PMID:30846735
- Sf1: (TS05, RT-PCR) PMID:20412781
- Sf3b2: (TS05, RT-PCR) PMID:20412781
- Sfrp1 (secreted frizzled-related protein 1): (TS05, RT-PCR) PMID:17287250; (TS04, RNA in situ) PMID:15880404; 1 more
- Sin3a: (TS04, RT-PCR) PMID:22206758
- Skil: (TS05, RT-PCR) PMID:20412781
- Skp1: (TS05, RT-PCR) PMID:20412781
- Slc18a2: (TS04, immunohistochemistry) PMID:39684667
- Slc38a1: (TS05, immunohistochemistry) PMID:27373508; (TS04, immunohistochemistry) PMID:27373508
- Slc38a2: (TS04, immunohistochemistry) PMID:27373508; (TS05, immunohistochemistry) PMID:27373508
- Slc39a4: (TS05, knock-in reporter) PMID:17483098
- Slc9a1: (TS04, immunohistochemistry) PMID:9590530
- Sltm: (TS05, RT-PCR) PMID:20412781
- Smad1: (TS05, RT-PCR) PMID:20412781
- Smad2 (SMAD family member 2): (TS05, RT-PCR) PMID:20412781; (TS04, immunohistochemistry) PMID:21145499
- Smad3: (TS05, RT-PCR) PMID:20412781; (TS04, immunohistochemistry) PMID:21145499
- Smad4: (TS05, RT-PCR) PMID:20412781
- Smad7: (TS05, RT-PCR) PMID:20412781
- Smarca2: (TS05, RT-PCR) PMID:20412781
- Smarca4: (TS05, RNA in situ) PMID:16325481
- Smarca5: (TS05, RT-PCR) PMID:20412781
- Smarcb1: (TS05, RT-PCR) PMID:20412781
- Smarcc1: (TS05, RT-PCR) PMID:20412781
- Smarcd1: (TS05, RT-PCR) PMID:20412781
- Smarcd2 (SWI/SNF related BAF chromatin remodeling complex subunit D2): (TS05, RT-PCR) PMID:20412781
- Smarce1: (TS05, RT-PCR) PMID:20412781
- Smn1: (TS05, RT-PCR) PMID:20412781
- Smyd3: (TS05, immunohistochemistry) PMID:25918436
- Snai1 (snail family zinc finger 1): (TS05, immunohistochemistry) PMID:25092544; (TS05, RT-PCR) PMID:20412781
- Snapc4 (small nuclear RNA activating complex, polypeptide 4): (TS05, RT-PCR) PMID:20412781
- Snd1: (TS04, immunohistochemistry) PMID:23571754
- Sohlh2: (TS05, RT-PCR) PMID:20412781; (TS05, RT-PCR) PMID:17287250; 1 more
- Sos1: (TS05, immunohistochemistry) PMID:15305288
- Sox13: (TS05, RT-PCR) PMID:20412781; (TS05, RNA in situ) PMID:16325481
- Sox15: (TS05, RNA in situ) PMID:16325481; (TS05, RT-PCR) PMID:20412781
- Sox17: (TS05, immunohistochemistry) PMID:25209243; (TS05, immunohistochemistry) PMID:23193166; 8 more
- Sox2: (TS04, immunohistochemistry) PMID:21185279; (TS04, immunohistochemistry) PMID:37419903; 14 more
- Sox21: (TS05, RT-PCR) PMID:20412781
- Sox7: (TS05, RT-PCR) PMID:20412781
- Sp1: (TS05, RNA in situ) PMID:16325481; (TS05, RT-PCR) PMID:20412781; 1 more
- Sp3: (TS05, RT-PCR) PMID:20412781
- Spi1: (TS04, knock-in reporter) PMID:17913791
- Spic: (TS05, RT-PCR) PMID:20412781; (TS04, RT-PCR) PMID:30026265
- Spp1: (TS05, RNA in situ) PMID:9649510; (TS04, RNA in situ) PMID:9649510
- Spry4: (TS05, knock-in reporter) PMID:29964027; (TS04, knock-in reporter) PMID:29964027
- Src: (TS04, immunohistochemistry) PMID:21901128
- Srcap: (TS05, RT-PCR) PMID:20412781
- Srebf1: (TS05, RT-PCR) PMID:20412781
- Srf: (TS05, RT-PCR) PMID:20412781
- Srsf2: (TS04, immunohistochemistry) PMID:37252988
- Ssb: (TS05, immunohistochemistry) PMID:16449655
- Ssrp1: (TS05, RT-PCR) PMID:20412781
- Stat2 (signal transducer and activator of transcription 2): (TS05, RT-PCR) PMID:20412781
- Stat3: (TS04, immunohistochemistry) PMID:21159818; (TS04, immunohistochemistry) PMID:36504370; 3 more
- Stat4: (TS05, RT-PCR) PMID:20412781
- Stat5b (signal transducer and activator of transcription 5B): (TS05, RT-PCR) PMID:20412781
- Supt6: (TS04, RNA in situ) PMID:30846735; (TS04, knock-in reporter) PMID:26142281; 1 more
- Supv3l1 (suppressor of var1, 3-like 1 (S. cerevisiae)): (TS05, knock-in reporter) PMID:19937380
- T (brachyury, T-box transcription factor T): (TS05, RNA in situ) PMID:16325481
- Taf10 (TATA-box binding protein associated factor 10): (TS04, immunohistochemistry) PMID:12773572
- Taf12: (TS05, RT-PCR) PMID:20412781
- Taf6: (TS05, RT-PCR) PMID:20412781
- Taf7: (TS05, RNA in situ) PMID:16325481
- Taf8: (TS04, knock-in reporter) PMID:11076765
- Tbp: (TS05, RNA in situ) PMID:16325481; (TS05, RT-PCR) PMID:20412781
- Tbpl1 (TATA box binding protein-like 1): (TS05, RT-PCR) PMID:20412781
- Tbx15: (TS05, RT-PCR) PMID:20412781
- Tbx20: (TS05, RT-PCR) PMID:20412781
- Tbx3 (T-box 3): (TS05, RNA in situ) PMID:8853987; (TS05, RT-PCR) PMID:20412781
- Tcea1 (transcription elongation factor A (SII) 1): (TS05, RT-PCR) PMID:20412781
- Tcea3: (TS05, RNA in situ) PMID:16325481; (TS05, RT-PCR) PMID:20412781; 1 more
- Tcf12: (TS05, RT-PCR) PMID:20412781
- Tcf20: (TS05, RT-PCR) PMID:20412781
- Tcf4: (TS05, RT-PCR) PMID:20412781
- Tcf7: (TS05, RT-PCR) PMID:20412781
- Tcf7l1: (TS04, immunohistochemistry) PMID:18467660; (TS05, immunohistochemistry) PMID:18467660; 1 more
- Tcf7l2: (TS05, RT-PCR) PMID:20412781
- Tead1: (TS05, RT-PCR) PMID:20412781
- Tead2: (TS05, RT-PCR) PMID:20412781
- Tead4: (TS04, RNA in situ) PMID:18083014; (TS04, immunohistochemistry) PMID:18083014
- Tef: (TS05, RT-PCR) PMID:20412781
- Terf1: (TS05, RT-PCR) PMID:20412781
- Tes: (TS05, knock-in reporter) PMID:17937400; (TS04, knock-in reporter) PMID:17937400; 1 more
- Tet1: (TS04, knock-in reporter) PMID:28504700; (TS04, immunohistochemistry) PMID:20639862
- Tex19.1: (TS04, immunohistochemistry) PMID:18096721
- Tfam: (TS05, RNA in situ) PMID:16325481; (TS05, RT-PCR) PMID:20412781
- Tfap2a (transcription factor AP-2, alpha): (TS05, RNA in situ) PMID:16672719; (TS05, knock-in reporter) PMID:16672719; 1 more
- Tfap2c: (TS05, RNA in situ) PMID:16672719; (TS04, immunohistochemistry) PMID:20404091
- Tfap4: (TS05, RT-PCR) PMID:20412781
- Tfcp2: (TS05, RT-PCR) PMID:20412781
- Tfcp2l1 (transcription factor CP2-like 1): (TS05, RT-PCR) PMID:20412781; (TS04, immunohistochemistry) PMID:36504370
- Tfdp1: (TS05, RT-PCR) PMID:20412781
- Tfdp2: (TS05, RNA in situ) PMID:16325481; (TS05, RT-PCR) PMID:20412781
- Tfe3: (TS05, RT-PCR) PMID:20412781
- Tfeb: (TS05, RT-PCR) PMID:20412781
- Tgfb1 (transforming growth factor, beta 1): (TS04, immunohistochemistry) PMID:1577201
- Tgfb2: (TS04, immunohistochemistry) PMID:1577201
- Tgfb3: (TS04, immunohistochemistry) PMID:1577201
- Tgif1: (TS05, RT-PCR) PMID:20412781
- Tgif2: (TS05, RT-PCR) PMID:20412781
- Tgm2: (TS04, northern) PMID:9771644
- Tgs1: (TS04, immunohistochemistry) PMID:22982455
- Thap4: (TS05, RT-PCR) PMID:20412781
- Thoc2: (TS04, immunohistochemistry) PMID:24315442
- Thoc5: (TS04, immunohistochemistry) PMID:24315442
- Tjp1: (TS04, immunohistochemistry) PMID:29155075; (TS04, RT-PCR) PMID:9169849
- Tle3: (TS05, RT-PCR) PMID:20412781
- Tle5 (TLE family member 5, transcriptional modulator): (TS05, RT-PCR) PMID:17287250; (TS04, RT-PCR) PMID:17287250
- Tlr2: (TS04, immunohistochemistry) PMID:21385270
- Tlr4: (TS04, immunohistochemistry) PMID:21385270
- Toe1: (TS05, RT-PCR) PMID:20412781
- Tomm6: (TS05, RT-PCR) PMID:20412781
- Tppp3: (TS04, immunohistochemistry) PMID:29901777
- Trim24: (TS04, RNA in situ) PMID:16880268; (TS05, RT-PCR) PMID:20412781; 1 more
- Trim28: (TS05, RT-PCR) PMID:20412781
- Trip6: (TS04, immunohistochemistry) PMID:30026265; (TS05, RT-PCR) PMID:20412781; 1 more
- Trp53: (TS04, northern) PMID:9771644; (TS05, RT-PCR) PMID:20412781
- Trps1: (TS05, RT-PCR) PMID:20412781
- Tsc22d1: (TS05, RT-PCR) PMID:20412781
- Tsc22d3: (TS05, RT-PCR) PMID:20412781
- Tsc22d4: (TS05, RT-PCR) PMID:20412781
- Tsix (X (inactive)-specific transcript, opposite strand): (TS05, RNA in situ) PMID:30842444
- Tspo: (TS05, immunohistochemistry) PMID:32099945
- Ttf1: (TS05, RT-PCR) PMID:20412781
- Tut7: (TS05, RT-PCR) PMID:20412781
- Ube2d3: (TS05, RNA in situ) PMID:16325481
- Ubp1: (TS05, RT-PCR) PMID:20412781
- Ubtf: (TS05, RT-PCR) PMID:20412781
- Uhrf1 (ubiquitin-like, containing PHD and RING finger domains, 1): (TS05, RT-PCR) PMID:20412781
- Uhrf2: (TS05, RT-PCR) PMID:20412781
- Unk: (TS05, RT-PCR) PMID:20412781
- Uri1 (URI1, prefoldin-like chaperone): (TS05, RT-PCR) PMID:20412781
- Use1: (TS04, RNA in situ) PMID:16939003
- Usf2: (TS05, RT-PCR) PMID:20412781
- Usp39: (TS05, RNA in situ) PMID:16325481
- Usp7: (TS04, immunohistochemistry) PMID:37196079
- Utf1: (TS05, RT-PCR) PMID:20412781; (TS04, RNA in situ) PMID:9524124
- Uty: (TS05, RT-PCR) PMID:20412781
- Vps26a: (TS04, RNA in situ) PMID:1638986
- Wbp4: (TS05, RT-PCR) PMID:20412781
- Wnt1: (TS04, RNA in situ) PMID:15880404
- Wnt10b: (TS04, RNA in situ) PMID:15880404
- Wnt3a: (TS04, RNA in situ) PMID:15880404
- Wnt6: (TS04, RNA in situ) PMID:15880404
- Wnt7b: (TS04, RNA in situ) PMID:15880404
- Wnt9a (WNT family member 9A): (TS04, RNA in situ) PMID:15880404
- Wt1: (TS05, immunohistochemistry) PMID:14678822
- Xbp1: (TS05, RT-PCR) PMID:20412781
- Xist: (TS05, RNA in situ) PMID:10567576; (TS05, RNA in situ) PMID:26511926; 2 more
- Xrcc6: (TS05, RT-PCR) PMID:20412781
- Yaf2: (TS04, RT-PCR) PMID:17287250; (TS05, RT-PCR) PMID:17287250
- Yap1: (TS04, immunohistochemistry) PMID:21145499; (TS04, immunohistochemistry) PMID:19289085
- Ybx3: (TS05, RNA in situ) PMID:16325481
- Yes1: (TS04, immunohistochemistry) PMID:21901128
- Yy1: (TS05, RT-PCR) PMID:20412781; (TS05, immunohistochemistry) PMID:10490658; 1 more
- Zbed4 (zinc finger, BED type containing 4): (TS05, RT-PCR) PMID:20412781
- Zbtb17: (TS05, RT-PCR) PMID:20412781
- Zbtb20: (TS05, RT-PCR) PMID:20412781
- Zbtb21: (TS05, RT-PCR) PMID:20412781
- Zbtb22: (TS05, RT-PCR) PMID:20412781
- Zbtb33: (TS05, RT-PCR) PMID:20412781
- Zbtb35: (TS05, RT-PCR) PMID:20412781
- Zbtb41: (TS05, RT-PCR) PMID:20412781
- Zbtb44: (TS05, RT-PCR) PMID:20412781
- Zbtb48: (TS05, RT-PCR) PMID:20412781
- Zbtb7a: (TS05, RT-PCR) PMID:20412781
- Zbtb7b: (TS05, RT-PCR) PMID:20412781
- Zbtb8a: (TS05, RNA in situ) PMID:16325481
- Zbtb8b: (TS05, RT-PCR) PMID:20412781
- Zc2hc1a: (TS05, RT-PCR) PMID:20412781
- Zc3h10: (TS05, RT-PCR) PMID:20412781
- Zc3h11a (zinc finger CCCH type containing 11A): (TS04, immunohistochemistry) PMID:37252988
- Zc3h13: (TS05, RT-PCR) PMID:20412781
- Zc3h15: (TS05, RT-PCR) PMID:20412781
- Zc3h8: (TS05, RT-PCR) PMID:20412781
- Zc3hav1: (TS05, RT-PCR) PMID:20412781
- Zdbf2 (zinc finger, DBF-type containing 2): (TS04, RNA in situ) PMID:24589776
- Zdhhc12: (TS05, RT-PCR) PMID:20412781
- Zdhhc13: (TS05, RT-PCR) PMID:20412781
- Zdhhc16: (TS05, RT-PCR) PMID:20412781
- Zdhhc17: (TS05, RT-PCR) PMID:20412781
- Zdhhc2: (TS05, RT-PCR) PMID:20412781
- Zdhhc20: (TS05, RT-PCR) PMID:20412781
- Zdhhc21: (TS05, RT-PCR) PMID:20412781
- Zdhhc24: (TS05, RT-PCR) PMID:20412781
- Zdhhc3: (TS05, RT-PCR) PMID:20412781
- Zdhhc4: (TS05, RT-PCR) PMID:20412781
- Zdhhc5: (TS05, RT-PCR) PMID:20412781
- Zdhhc7: (TS05, RT-PCR) PMID:20412781
- Zfhx3: (TS05, RT-PCR) PMID:20412781
- Zfp105: (TS05, RNA in situ) PMID:16325481
- Zfp110: (TS05, RT-PCR) PMID:20412781
- Zfp111: (TS05, RT-PCR) PMID:20412781
- Zfp113: (TS05, RT-PCR) PMID:20412781
- Zfp13: (TS05, RT-PCR) PMID:20412781
- Zfp143 (zinc finger protein 143): (TS05, RT-PCR) PMID:20412781; (TS05, RNA in situ) PMID:16325481
- Zfp148: (TS05, RT-PCR) PMID:20412781
- Zfp157: (TS05, RT-PCR) PMID:20412781
- Zfp160: (TS05, RT-PCR) PMID:20412781
- Zfp207: (TS05, RT-PCR) PMID:20412781
- Zfp212: (TS05, RT-PCR) PMID:20412781
- Zfp219: (TS05, RT-PCR) PMID:20412781; (TS05, RNA in situ) PMID:16325481
- Zfp236: (TS05, RT-PCR) PMID:20412781
- Zfp239: (TS05, RT-PCR) PMID:20412781; (TS05, RNA in situ) PMID:16325481
- Zfp260: (TS05, RT-PCR) PMID:20412781
- Zfp277: (TS05, RT-PCR) PMID:20412781
- Zfp28: (TS05, RT-PCR) PMID:20412781
- Zfp280b: (TS05, RT-PCR) PMID:20412781
- Zfp280d: (TS05, RT-PCR) PMID:20412781
- Zfp292: (TS05, RT-PCR) PMID:20412781
- Zfp296: (TS05, RT-PCR) PMID:20412781; (TS05, RNA in situ) PMID:16325481
- Zfp322a: (TS05, RNA in situ) PMID:16325481
- Zfp324 (zinc finger protein 324): (TS05, RT-PCR) PMID:20412781
- Zfp326 (zinc finger protein 326): (TS05, RT-PCR) PMID:20412781
- Zfp33b (zinc finger protein 33B): (TS05, RNA in situ) PMID:16325481
- Zfp346: (TS05, RT-PCR) PMID:20412781
- Zfp35: (TS05, RT-PCR) PMID:20412781
- Zfp36: (TS05, RT-PCR) PMID:20412781
- Zfp367: (TS05, RT-PCR) PMID:20412781
- Zfp36l1: (TS05, RT-PCR) PMID:20412781
- Zfp36l2: (TS05, RT-PCR) PMID:20412781
- Zfp37: (TS05, RT-PCR) PMID:20412781
- Zfp397 (zinc finger protein 397): (TS05, RT-PCR) PMID:20412781
- Zfp398: (TS05, RT-PCR) PMID:20412781
- Zfp410: (TS05, RT-PCR) PMID:20412781
- Zfp42: (TS04, immunohistochemistry) PMID:21530438; (TS04, immunohistochemistry) PMID:38113263; 1 more
- Zfp423: (TS05, RT-PCR) PMID:20412781
- Zfp426: (TS05, RT-PCR) PMID:20412781
- Zfp438: (TS05, RT-PCR) PMID:20412781
- Zfp445: (TS05, RT-PCR) PMID:20412781; (TS05, RNA in situ) PMID:16325481
- Zfp446: (TS05, RT-PCR) PMID:20412781
- Zfp451: (TS05, RT-PCR) PMID:20412781
- Zfp459: (TS05, RT-PCR) PMID:20412781
- Zfp462: (TS05, RT-PCR) PMID:20412781
- Zfp472: (TS05, RT-PCR) PMID:20412781
- Zfp473: (TS05, RT-PCR) PMID:20412781
- Zfp507: (TS05, RT-PCR) PMID:20412781
- Zfp512: (TS05, RT-PCR) PMID:20412781
- Zfp513: (TS05, RT-PCR) PMID:20412781
- Zfp516: (TS05, RT-PCR) PMID:20412781
- Zfp52: (TS05, RT-PCR) PMID:20412781
- Zfp523: (TS05, RT-PCR) PMID:20412781
- Zfp53 (zinc finger protein 53): (TS05, RT-PCR) PMID:20412781
- Zfp553: (TS05, RT-PCR) PMID:20412781; (TS05, RNA in situ) PMID:16325481
- Zfp566 (zinc finger protein 566): (TS05, RT-PCR) PMID:20412781
- Zfp57: (TS05, RT-PCR) PMID:20412781
- Zfp592: (TS05, RT-PCR) PMID:20412781
- Zfp593 (zinc finger protein 593): (TS05, RT-PCR) PMID:20412781
- Zfp598: (TS05, RT-PCR) PMID:20412781
- Zfp599: (TS05, RT-PCR) PMID:20412781
- Zfp60: (TS05, RT-PCR) PMID:20412781
- Zfp609: (TS05, RT-PCR) PMID:20412781
- Zfp617: (TS05, RT-PCR) PMID:20412781
- Zfp622: (TS05, RT-PCR) PMID:20412781
- Zfp623: (TS05, RT-PCR) PMID:20412781
- Zfp638: (TS05, RT-PCR) PMID:20412781
- Zfp64: (TS05, RT-PCR) PMID:20412781
- Zfp644: (TS05, RT-PCR) PMID:20412781
- Zfp65: (TS05, RT-PCR) PMID:20412781
- Zfp654: (TS05, RT-PCR) PMID:20412781
- Zfp655: (TS05, RT-PCR) PMID:20412781
- Zfp661: (TS05, RNA in situ) PMID:16325481
- Zfp668: (TS05, RT-PCR) PMID:20412781
- Zfp68: (TS05, RT-PCR) PMID:20412781
- Zfp689: (TS05, RT-PCR) PMID:20412781
- Zfp7: (TS05, RT-PCR) PMID:20412781
- Zfp704: (TS05, RT-PCR) PMID:20412781
- Zfp710: (TS05, RT-PCR) PMID:20412781
- Zfp740: (TS05, RT-PCR) PMID:20412781
- Zfp747: (TS05, RT-PCR) PMID:20412781
- Zfp759: (TS05, RT-PCR) PMID:20412781
- Zfp764: (TS05, RT-PCR) PMID:20412781
- Zfp788: (TS05, RT-PCR) PMID:20412781
- Zfp790: (TS05, RT-PCR) PMID:20412781
- Zfp799: (TS05, RT-PCR) PMID:20412781
- Zfp809: (TS05, RT-PCR) PMID:20412781
- Zfp810: (TS05, RT-PCR) PMID:20412781
- Zfp830: (TS05, RT-PCR) PMID:20412781
- Zfp84: (TS05, RT-PCR) PMID:20412781
- Zfp866: (TS05, RT-PCR) PMID:20412781
- Zfp868: (TS04, knock-in reporter) PMID:26142281
- Zfp871: (TS05, RT-PCR) PMID:20412781
- Zfp9: (TS05, RT-PCR) PMID:20412781
- Zfp944: (TS05, RT-PCR) PMID:20412781
- Zfp954: (TS05, RT-PCR) PMID:20412781
- Zfp956 (zinc finger protein 956): (TS05, RT-PCR) PMID:20412781
- Zfp979: (TS04, knock-in reporter) PMID:26142281; (TS04, RT-PCR) PMID:26142281; 1 more
- Zfpl1: (TS05, RT-PCR) PMID:20412781
- Zfr (zinc finger RNA binding protein): (TS05, RT-PCR) PMID:20412781; (TS05, knock-in reporter) PMID:11283266
- Zgpat: (TS05, RT-PCR) PMID:20412781
- Zkscan1: (TS05, RT-PCR) PMID:20412781
- Zkscan17: (TS05, RT-PCR) PMID:20412781
- Zkscan3: (TS05, RT-PCR) PMID:20412781
- Zkscan8: (TS05, RT-PCR) PMID:20412781
- Zmat2: (TS05, RT-PCR) PMID:20412781; (TS05, RNA in situ) PMID:16325481
- Zmat3: (TS05, RT-PCR) PMID:20412781
- Zmat5: (TS05, RT-PCR) PMID:20412781
- Zmiz2: (TS05, RT-PCR) PMID:20412781
- Zmym2: (TS05, RT-PCR) PMID:20412781
- Zmynd11: (TS05, RT-PCR) PMID:20412781
- Zmynd8: (TS05, RT-PCR) PMID:20412781
- Zscan10: (TS05, RNA in situ) PMID:16325481; (TS04, immunohistochemistry) PMID:17628018
- Zscan12: (TS05, RT-PCR) PMID:20412781
- Zscan20: (TS05, RT-PCR) PMID:20412781
- Zscan21 (zinc finger and SCAN domain containing 21): (TS05, RT-PCR) PMID:20412781
- Zscan5b: (TS05, RT-PCR) PMID:20412781
- Zup1: (TS05, RT-PCR) PMID:20412781
- Zxdc (ZXD family zinc finger C): (TS05, RT-PCR) PMID:20412781
- Zyx: (TS05, RT-PCR) PMID:20412781
